Organism: Homo sapiens
Source: Harmonizome dataset COSMIC Cell Line Gene CNV Profiles
Set type: cell line
Association: gene-cell line associations by copy number variation of gene across cell lines
Measurement: copy number variation by microarray

Low copy number (8):
GOLGA8B, DEFB109A, FAM86DP, ZNF705A, FAM66A, LOC649352, STS, ALG1L2

Gene set: VM-CUB-1
disease: carcinoma, transitional cell (Cell Line Ontology, CLO_0009545)
